establishment of mitotic spindle localization (GO:0040001)
Caenorhabditis elegans, WormEnrichr library Coexpression Predicted GO Biological Process 2018

Set type: genes predicted for the term from their co-expression with genes already linked to it

Genes (98):
act-2, ama-1, ani-1, apc-17, apr-1, arid-1, capg-1, ccr-4, cdl-1, ced-9, crml-1, cyk-4, dcap-2, dpy-28, efl-1, emb-5, ergo-1, gld-3, glp-1, hcp-1, hcp-6, him-1, hmp-2, hsr-9, icp-1,
ifet-1, imb-2, isw-1, jmjd-2, kin-4, kle-2, lag-1, lat-1, let-418, let-711, lex-1, lin-13, lin-35, lin-36, lin-54, lin-65, mcd-1, mcm-10, mcm-4, mcm-7, meg-2, mel-28, mep-1, mes-4, mtm-3,
nasp-2, npp-10, npp-14, npp-21, npp-3, npp-7, npp-8, orc-1, pbrm-1, pcn-1, phf-10, pig-1, plk-1, pola-1, pole-1, pqe-1, prp-8, rcor-1, rict-1, rnr-1, scc-1, scc-3, sdc-1, sftb-1, sin-3,
smc-4, snrp-200, spt-16, srgp-1, sup-17, sur-2, swsn-2.2, T19H12.2, tam-1, tba-1, tim-1, tlk-1, top-2, ubr-5, ulp-2, unc-40, unc-71, vab-1, wee-1.3, wnk-1, xpo-1, zen-4, zyg-9
